# GGCCCUG

Organism: Homo sapiens
Source: miEAA, miRBase Seed family mature

microRNAs (2):
- hsa-miR-1291
- hsa-miR-6775-3p
